larval antennal lobe glomerulus 35a
Drosophila melanogaster, Alliance of Genome Resources curated wild-type expression

Glomerulus 35a is located along the ventromedial edge of the larval antennal lobe (LAL). It lies posterior to glomerulus 42b, and anterior to glomerulus 74a. It is innervated by an axon from the larval olfactory receptor neuron Or35a (Masuda-Nakagawa et al., 2009).

Identifier: FBbt:00100409
Parent terms: is a embryonic/larval antennal lobe glomerulus

Genes expressed here (1):
- Or35a (Odorant receptor 35a): (larval stage, in situ reporter) PMID:19502424
